type I interferon-mediated signaling pathway
Danio rerio, Gene Ontology annotations

The series of molecular signals initiated by type I interferon binding to its receptor on the surface of a target cell, and ending with the regulation of a downstream cellular process, e.g. transcription. Type I interferons include the interferon-alpha, beta, delta, episilon, zeta, kappa, tau, and omega gene families.

Identifier: GO:0060337
Synonyms: type I interferon signaling pathway; type I interferon-activated signaling pathway
Parent terms: is a interferon-mediated signaling pathway; part of cellular response to type I interferon
Aspect: biological process
Evidence codes: IBA biological aspect of ancestor; IEA electronic annotation

Genes annotated directly (3):
- stat1b (signal transducer and activator of transcription 1b): involved in, IBA; IEA
- stat2 (signal transducer and activator of transcription 2): involved in, IBA
- ifnphi3 (interferon phi 3): involved in, IBA
